Gene list: GOBP_SUBPALLIUM_DEVELOPMENT
Species: Homo sapiens
Database: MSigDB 2026.2.Hs, GO biological process
Description: subpallium development
Exact source: GO:0021544

Members (12):
- ZSWIM6 (zinc finger SWIM-type containing 6)
- FOXP2 (forkhead box P2)
- LRRK2 (leucine rich repeat kinase 2)
- CNTNAP2 (contactin associated protein 2)
- SHANK3 (SH3 and multiple ankyrin repeat domains 3)
- FOXP1 (forkhead box P1)
- INHBA (inhibin subunit beta A)
- BBS2 (Bardet-Biedl syndrome 2)
- OGDH (oxoglutarate dehydrogenase)
- BBS4 (Bardet-Biedl syndrome 4)
- DRD2 (dopamine receptor D2)
- MKKS (MKKS centrosomal shuttling protein)
